GO term: branching involved in blood vessel morphogenesis
Species: Danio rerio
Database: Gene Ontology annotations
Description: The process of coordinated growth and sprouting of blood vessels giving rise to the organized vascular system.
Identifier: GO:0001569
Parent terms: is a branching morphogenesis of an epithelial tube; part of angiogenesis
Aspect: biological process
Evidence codes: IBA biological aspect of ancestor; IDA direct assay; IEA electronic annotation; IGI genetic interaction; IMP mutant phenotype

Genes annotated directly (10):
- hs6st2 (heparan sulfate 6-O-sulfotransferase 2): acts upstream of or within, IMP PMID:16009360
- igfbp7 (insulin like growth factor binding protein 7): acts upstream of or within, IGI with ZFIN:ZDB-MRPHLNO-050513-12, ZFIN:ZDB-MRPHLNO-110610-1 PMID:19542015; IMP PMID:19542015
- nrarpa (NOTCH regulated ankyrin repeat protein a): acts upstream of or within, IMP PMID:19154719 | involved in, IBA; IEA
- nrarpb (NOTCH regulated ankyrin repeat protein b): acts upstream of or within, IMP PMID:19154719 | involved in, IBA; IEA
- plekhh1 (pleckstrin homology, MyTH4 and FERM domain containing H1): acts upstream of or within, IMP PMID:17065323
- sars1 (seryl-tRNA synthetase 1): acts upstream of or within, IMP PMID:19423847
- sema3ab (sema domain, immunoglobulin domain (Ig), short basic domain, secreted, (semaphorin) 3Ab): acts upstream of or within, IMP PMID:15239959
- sema6ca (sema domain, transmembrane domain (TM), and cytoplasmic domain, (semaphorin) 6Ca): acts upstream of or within, IMP PMID:35465091
- spns2 (SPNS lysolipid transporter 2, sphingosine-1-phosphate): acts upstream of or within, IDA PMID:19074308
- vegfaa (vascular endothelial growth factor Aa): acts upstream of or within, IMP PMID:11119306; IGI with ZFIN:ZDB-MRPHLNO-050513-12, ZFIN:ZDB-MRPHLNO-110610-1 PMID:19542015; IMP PMID:19542015
